Transcription factor: ZNF709 (zinc finger protein 709)
Species: Homo sapiens
Database: ChEA3 tissue library, lymphatic
Content: genes co-expressed with the factor in samples of this tissue

Co-expressed genes (300):
VN1R80P, RP11-608O8.2, RP11-46A10.8, C1QBPP2, ZNF623, RP11-397P13.6, RP11-759F5.1, RP11-181D18.4, ANKRD61, IGHVII-30-1, MARK3P1, IGHV7-27, DCAF16, RP11-201O14.1, AC011999.1, RP11-46I1.2, TLK2, DPRXP1, CTD-2117L12.3, PRPS1P2, ZNF510, ZBTB18, ENPP7P12, CIR1P2, ART2P,
KYNUP1, RP11-432M8.18, ICE2, AC006994.1, RP11-147L13.7, VTI1BP2, EPCIP, RP11-355O1.7, RP11-493G17.4, ZNF329, CELF1, VN1R42P, AC011816.1, CTD-2027I19.2, RP11-506H20.2, AF224669.3, AC006028.11, RBP2, MED28, SNX18P1Y, RP11-177A2.5, RP11-562A8.1, RP3-435K13.1, CTD-2245F17.3, IGHV3-30-2,
SLAIN1, ICE1, RNF169, CTAGE7P, NPHP3-ACAD11, RPL23AP50, MTND2P40, MCCD1, NIN, C1QL3, AC017078.1, ZNF559-ZNF177, RP11-173G21.1, RP11-29H23.6, ACVR2B, SCAF8, ZNF776, RPL31P58, ZNF525, ZDHHC23, IMMP1LP3, RP11-403N16.5, HLA-DPA2, EIF4B, UBXN7,
RP11-568G11.4, MTMR4, DMXL1, NDUFB4P6, MGA, KLHL24, PHKG1P2, TPMTP2, BNIP3P25, PABPC1P7, TIMM9P2, HSPE1P26, H2AZP1, DEFB122, TRBV7-1, GOLGA3, XPO4, TAS2R3, RPS12P27, ELK4, WDR33, RP11-576C12.1, PHOX2A, FTH1P25, CTA-246H3.8,
RP11-50I19.1, ATP11B, SBF1, PLEKHG7, KDM3B, WAPL, SNX25, RIMBP3, RBM15B, YBX1P3, NEU3, SMAD4, RP11-473O4.1, AC024937.4, ZNF418, ZNF264, SMG1, CEP97, HMGB3P21, RNF103-CHMP3, PCNAP1, LLPHP2, AP000769.1, AC002400.1, PRELID1P3,
ZNF780B, IKZF3, MFN1, SOCS2P2, NTN3, STRBP, AC104058.1, TNKS2, RP11-1166P10.6, H1-4, UBR5, RPL23AP86, MBTD1, IGHVII-31-1, ANKRD17, FLACC1, RP11-627K11.3, AIG1P1, PPP4R1L, SLC35G4, SECISBP2L, SP3, RP11-950K24.2, KLHL11, TRAJ1,
LL0XNC01-37G1.2, ZKSCAN1, NDUFA3P2, HMGN1P2, SMG1P1, RP11-539G18.1, VN2R19P, FSCN2, AP4E1, LPAR5, NPBWR2, OR13E1P, CHRNG, HMGB1P7, CHD6, RALGPS1, ZNF626, ZBTB37, AC108059.4, RIMBP3C, ZC3H11A, DGKE, BPTF, EXOSC6, TAS2R46,
FAM86LP, DCAF17, RARS1P1, ELP2, RP11-343C2.10, ZFP62, KDM5A, PIGCP1, OLFM5P, RBM33, USP6NL, DDX17, CTC-398G3.6, LEMD3, DBIL5P, FNTA, TULP4, KANSL1, ANAPC1, ABHD17AP3, PTPN2P1, INTS2, TCF20, TRBV6-2, ATXN7L1,
DDX6, MGAT5, CHD8, RBM27, BNIP3P26, ST6GAL1, CTB-78O21.1, GGA2, OR1K1, ARL10, CTC-412M14.5, RP11-697E2.10, RP11-1415C14.3, MTND1P3, LRRC37A17P, RP5-1100E15.4, ZSCAN29, RAPGEF1, TRAJ31, RP3-323B6.1, IGLVV-58, ZNF12, MTND5P28, ZNF585B, MALT1,
ZBTB12, AC020550.7, AC087163.2, CTC-559E9.9, PLLP, CTD-2235C13.1, KLF4P1, ZNF441, ERBIN, SPG11, TAS2R8, H2BC4, TRAV36DV7, TATDN2, SP1, CH17-60O17.6, ZBTB11, RP11-39E3.4, RABEP1, PWWP2A, EDEM1, AL034550.1, ZNF585A, RP11-123N4.4, PRSS42P,
LIN7C, OR51K1P, SUDS3, ABHD17B, ALG10B, CDK13, PRSS46P, MDM4, MSL2, TAS2R19, ATP6V0A2, IGKV5-2, ZNF772, OR7E129P, CCNJP2, PLCG2, SP4, MYCBP2, ARF1P2, TRBV20-1, ZNF780A, H2BC5, RP11-205A8.3, GLRX3P2, RP11-116K4.1,
P2RY10, RP11-62E14.2, RPS2P28, PPM1K, AC114812.9, ARFGEF1, RP11-40A7.2, PTP4A2P2, RPS12P15, ZNF737, SMU1, ZBTB24, ZNF500, ST6GALNAC4P1, CTD-2562G15.2, RYKP1, OR7E163P, ZNF616, ESCO1, TRBV3-2, SMCR8, RNGTTP1, PGBD4P1, ZDHHC2, RP11-1021O19.2
